Phenotype: Retractile testis
Species: Homo sapiens
Database: Human Phenotype Ontology gene annotations
Description: A testis that is located at the upper scrotum or lower inguinal canal and that can be made to descend completely into the scrotum without resistance by manual reduction but returns to its original position by the cremasteric reflex.
Identifier: HP:0012646
Synonyms: Retractile testicle
Parent terms: is a Abnormal testis morphology

Genes with this phenotype in their diseases (5):
- LARP7 (La ribonucleoprotein 7, transcriptional regulator): microcephalic primordial dwarfism, Alazami type (OMIM:615071, 1/5)
- NR5A1 (nuclear receptor subfamily 5 group A member 1): 46,XX sex reversal 4 (OMIM:617480, 1/6)
- OTX2 (orthodenticle homeobox 2): syndromic microphthalmia type 5 (OMIM:610125, 1/1)
- POLA1 (DNA polymerase alpha 1, catalytic subunit): X-linked intellectual disability, Van Esch type (ORPHA:163976, very frequent)
- TBCD (tubulin folding cofactor D): early-onset progressive diffuse brain atrophy-microcephaly-muscle weakness-optic atrophy syndrome (OMIM:617193, 2/3)
